# H3K9me3 CD8 Memory Primary Cells

Organism: Homo sapiens
Source: Enrichr library Epigenomics Roadmap HM ChIP-seq
Set type: genes marked by a histone modification in a cell type, from ChIP-seq
Resource: http://www.roadmapepigenomics.org/

Genes (45):
- ZMYM6 (zinc finger MYM-type containing 6)
- OR1F1 (olfactory receptor family 1 subfamily F member 1)
- OR5M9 (olfactory receptor family 5 subfamily M member 9)
- OR10H4 (olfactory receptor family 10 subfamily H member 4)
- ELAVL2 (ELAV like RNA binding protein 2)
- MTRNR2L1 (MT-RNR2 like 1 (pseudogene))
- PCDHGA10 (protocadherin gamma subfamily A, 10)
- PCDHA7 (protocadherin alpha 7)
- PCDHA9 (protocadherin alpha 9)
- MTRNR2L13 (MT-RNR2 like 13 (pseudogene))
- CDH9 (cadherin 9)
- CAPZA3 (capping actin protein of muscle Z-line subunit alpha 3)
- KDM3A (lysine demethylase 3A)
- OR9G1 (olfactory receptor family 9 subfamily G member 1)
- GVINP1 (GTPase, very large interferon inducible pseudogene 1)
- PCDHGA6 (protocadherin gamma subfamily A, 6)
- MIR9-2 (microRNA 9-2)
- MTRNR2L5 (MT-RNR2 like 5 (pseudogene))
- PLCZ1 (phospholipase C zeta 1)
- PCDHA1 (protocadherin alpha 1)
- OR10H3 (olfactory receptor family 10 subfamily H member 3)
- MIR125B2 (microRNA 125b-2)
- SPAG6 (sperm associated antigen 6)
- FBXO39 (F-box protein 39)
- KDM3B (lysine demethylase 3B)
- SIM1 (SIM bHLH transcription factor 1)
- MTRNR2L7 (MT-RNR2 like 7 (pseudogene))
- ARHGAP39 (Rho GTPase activating protein 39)
- MTRNR2L11 (MT-RNR2 like 11 (pseudogene))
- MTRNR2L4 (MT-RNR2 like 4 (pseudogene))
- MSL3B (MSL complex subunit 3B)
- ASB2 (ankyrin repeat and SOCS box containing 2)
- RANBP17 (RAN binding protein 17)
- MSL3 (MSL complex subunit 3)
- PCDHGB4 (protocadherin gamma subfamily B, 4)
- OR1F2P (olfactory receptor family 1 subfamily F member 2 pseudogene)
- RPF1 (ribosome production factor 1 homolog)
- MTRNR2L2 (MT-RNR2 like 2 (pseudogene))
- MTRNR2L3 (MT-RNR2 like 3 (pseudogene))
- GIMAP4 (GTPase, IMAP family member 4)
- MTRNR2L10 (MT-RNR2 like 10 (pseudogene))
- AGGF1 (angiogenic factor with G-patch and FHA domains 1)
- LRRTM4 (leucine rich repeat transmembrane neuronal 4)
- ELFN1 (extracellular leucine rich repeat and fibronectin type III domain containing 1)
- MSRB2 (methionine sulfoxide reductase B2)
